Set: tetrapyrrole biosynthetic process
Species: Homo sapiens
Database: Harmonizome dataset GO Biological Process Annotations 2015
Description: The chemical reactions and pathways leading to the formation of tetrapyrroles, natural pigments containing four pyrrole rings joined by one-carbon units linking position 2 of one pyrrole ring to position 5 of the next. (Gene Ontology, GO_0033014)
Link: http://amigo.geneontology.org/amigo/term/GO:0033014
Set type: biological process

Genes (30):
MMAB, IBA57, MMAA, HMBS, ABCB6, COX10, SLC25A38, ANK1, ATP5IF1, TMEM14C, IREB2, SPTA1, SUCLA2, ALAD, PPOX, UROD, CPOX, RSAD1, FECH, FXN, ALAS2, TSPO, SPTB, ALAS1, SLC25A39,
NFE2L1, SLC11A2, MMACHC, UROS, COX15
